Organism: Schizosaccharomyces pombe
Source: Gene Ontology annotations
Aspect: molecular function
Evidence codes: IBA biological aspect of ancestor; IDA direct assay; IEA electronic annotation

Genes annotated directly (2):
- vrs2: enables, IDA PMID:20106903; IEA; IBA
- vrs1: enables, IDA PMID:20106903; IEA; IBA

GO term: valine-tRNA ligase activity
Catalysis of the reaction: L-valine + ATP + tRNA(Val) = L-valyl-tRNA(Val) + AMP + diphosphate + 2 H+.
Identifier: GO:0004832
Synonyms: valyl-tRNA synthetase activity
Parent terms: is a aminoacyl-tRNA ligase activity
